# cargo adaptor activity

Organism: Mus musculus
Source: Gene Ontology annotations
Aspect: molecular function
Evidence codes: IBA biological aspect of ancestor; IDA direct assay; IEA electronic annotation; ISO sequence orthology; ISS sequence or structural similarity; NAS non-traceable author statement

Binding directly to the structural scaffolding elements of a vesicle coat (such as clathrin or COPII), and bridging the membrane, cargo receptor, and membrane deformation machinery.

Genes annotated directly (10):
- Sec24c (SEC24 homolog C, COPII coat complex component): enables, ISS; ISO
- Nostrin (nitric oxide synthase trafficker): enables, ISO (occurs in plasma membrane) PMID:16807357
- Gga3 (golgi associated, gamma adaptin ear containing, ARF binding protein 3): enables, IEA; ISO
- Golph3l (golgi phosphoprotein 3-like): enables, IBA; IEA; ISO
- Ston1 (stonin 1): enables, IDA (has input Cspg4) PMID:26437238
- Vps29 (VPS29 retromer complex component): contributes to, IBA
- Cog3 (component of oligomeric golgi complex 3): enables, IBA
- Ap4e1 (adaptor-related protein complex AP-4, epsilon 1): enables, IBA
- Vps35 (VPS35 retromer complex component): contributes to, IBA
- Golph3 (golgi phosphoprotein 3): enables, IBA; IEA; ISO

Complexes and other annotated entities (13):
- Neuronal AP-3 Adaptor complex, sigma3b variant: enables, NAS PMID:9545220
- Ubiquitous AP-1 Adaptor complex, sigma1c variant: enables, NAS PMID:15377783
- AP-5 Adaptor complex: enables, NAS PMID:22022230
- AP-4 Adaptor complex: enables, NAS PMID:10436028
- Ubiquitous AP-3 Adaptor complex, sigma3b variant: enables, NAS PMID:9545220
- AP-2 Adaptor complex, alpha2 variant: enables, NAS PMID:15941406
- BLOC-2 complex: enables, NAS PMID:25189619
- Ubiquitous AP-1 Adaptor complex, sigma1a variant: enables, NAS PMID:15377783
- AP-2 Adaptor complex, alpha1 variant: enables, NAS PMID:15941406
- Neuronal AP-3 Adaptor complex, sigma3a variant: enables, NAS PMID:9545220
- Ubiquitous AP-1 Adaptor complex, sigma1b variant: enables, NAS PMID:15377783
- Endothelial AP-1 Adaptor complex, sigma1a variant: enables, NAS PMID:27057418
- Ubiquitous AP-3 Adaptor complex, sigma3a variant: enables, NAS PMID:9545220

Further genes annotated to more specific terms (22):
Ldlrap1 Ap3m1 Epn1 Ap3m2 Dab2 Ap1m1 Hip1r Arrb1 Ap2m1 Ap2b1 Ap2s1 Ap2a1 Snap91 Ap1m2 Ap1s1 Ap1g2 Ap2a2 Ap1s2 Ston2 Ap4m1 Ap1g1 Ap1s3

Identifier: GO:0140312
Parent terms: is a protein-macromolecule adaptor activity
Child terms with annotated genes: clathrin-cargo adaptor activity (23)
